Organism: Homo sapiens
Source: Enrichr library DisGeNET
Set type: genes associated with a disease
Resource: https://www.disgenet.org

Genes (16):
- MSH2 (mutS homolog 2)
- CDKN1C (cyclin dependent kinase inhibitor 1C)
- ARID1A (AT-rich interaction domain 1A)
- CSRP1 (cysteine and glycine rich protein 1)
- GLI1 (GLI family zinc finger 1)
- PTEN (phosphatase and tensin homolog)
- BCL2 (BCL2 apoptosis regulator)
- KRAS (KRas proto-oncogene, GTPase)
- TP53 (tumor protein p53)
- CELSR2 (cadherin EGF LAG seven-pass G-type receptor 2)
- DDX1 (DEAD-box helicase 1)
- RBP1 (retinol binding protein 1)
- CTNND1 (catenin delta 1)
- MLH1 (mutL homolog 1)
- CTNNB1 (catenin beta 1)
- PGR (progesterone receptor)

Gene list: Atypical Endometrial Hyperplasia
